Gene list: TG(20:1(11Z)/o-18:0/20:4(5Z,8Z,11Z,14Z))
Species: Homo sapiens
Database: Harmonizome dataset HMDB Metabolites of Enzymes
Link: http://www.hmdb.ca/metabolites/HMDB50859
Set type: metabolite
Association: protein-metabolite associations by manual literature curation
Measurement: association by literature curation

Genes (34):
APOA1 APOA4 APOA5 APOB APOC3 APOE CD36 CEL CES1 CETP CPT1A CPT1B CPT2 DGAT1 DGAT2 LIPA LIPC LIPE LIPF LIPG LPL MGLL MOGAT1 MOGAT2 MOGAT3
MTTP P4HB PLB1 PNLIP PNLIPRP1 PNLIPRP2 PNPLA3 PNPLA4 SLC27A1
